Disease: glioblastoma
Species: Mus musculus
Database: Alliance of Genome Resources disease annotations
Description: A malignant astrocytoma characterized by the presence of small areas of necrotizing tissue that is surrounded by anaplastic cells as well as the presence of hyperplastic blood vessels, and that has material basis in abnormally proliferating cells derives from multiple cell types including astrocytes and oligondroctyes.
Identifier: DOID:3068
Synonyms: adult glioblastoma multiforme; GBM; glioblastoma multiforme; glioblastomas; grade IV adult astrocytic tumor; grade IV astrocytoma
Parent terms: is a malignant astrocytoma
Child terms with annotated genes: glioblastoma proneural subtype (1); gliosarcoma (2); brain glioblastoma multiforme (5)
Evidence codes: IEA electronic annotation; TAS traceable author statement

Associated genes (78):
- Actr3 (ARP3 actin-related protein 3): marker via orthology, IEA based on ACTR3 (Hsa)
- Adgrb1 (adhesion G protein-coupled receptor B1): marker via orthology, IEA based on ADGRB1 (Hsa)
- Adgrl4 (adhesion G protein-coupled receptor L4): marker via orthology, IEA based on ADGRL4 (Hsa), Adgrl4 (Rno)
- Akt3 (Akt serine/threonine kinase 3): implicated via orthology, IEA based on AKT3 (Hsa)
- Arrb2 (arrestin, beta 2): implicated via orthology, IEA based on ARRB2 (Hsa)
- Aspm (abnormal spindle microtubule assembly): marker via orthology, IEA based on ASPM (Hsa)
- Atrx (ATRX, chromatin remodeler): marker via orthology, IEA based on ATRX (Hsa)
- Bag3 (BCL2-associated athanogene 3): implicated via orthology, IEA based on Bag3 (Rno)
- Becn1 (beclin 1, autophagy related): marker via orthology, IEA based on BECN1 (Hsa)
- Brd7 (bromodomain containing 7): marker via orthology, IEA based on BRD7 (Hsa)
- Cbx6 (chromobox 6): marker via orthology, IEA based on CBX6 (Hsa)
- Cbx7 (chromobox 7): marker via orthology, IEA based on CBX7 (Hsa)
- Cbx8 (chromobox 8): marker via orthology, IEA based on CBX8 (Hsa)
- Cdk4 (cyclin dependent kinase 4): implicated via orthology, IEA based on CDK4 (Hsa)
- Cdk6 (cyclin dependent kinase 6): marker via orthology, IEA based on CDK6 (Hsa)
- Cdkn2a (cyclin dependent kinase inhibitor 2A): implicated via orthology, IEA based on CDKN2A (Hsa)
- Cdkn2b (cyclin dependent kinase inhibitor 2B): implicated via orthology, IEA based on CDKN2A (Hsa)
- Chaf1b (chromatin assembly factor 1, subunit B): marker via orthology, IEA based on CHAF1B (Hsa)
- Chi3l1 (chitinase 3 like 1): marker via orthology, IEA based on CHI3L1 (Hsa)
- Cpe (carboxypeptidase E): marker via orthology, IEA based on CPE (Hsa)
- Cpeb1 (cytoplasmic polyadenylation element binding protein 1): implicated via orthology, IEA based on Cpeb1 (Rno)
- Ctsb (cathepsin B): marker via orthology, IEA based on CTSB (Hsa)
- Ctsh (cathepsin H): marker via orthology, IEA based on CTSH (Hsa)
- Dmbt1 (deleted in malignant brain tumors 1): implicated via orthology, IEA based on DMBT1 (Hsa)
- E2f1 (E2F transcription factor 1): marker via orthology, IEA based on E2F1 (Hsa)
- Egf (epidermal growth factor): implicated via orthology, IEA based on EGF (Hsa)
- Enpp1 (ectonucleotide pyrophosphatase/phosphodiesterase 1): marker via orthology, IEA based on ENPP1 (Hsa)
- Ezh2 (enhancer of zeste 2 polycomb repressive complex 2 subunit): implicated via orthology, IEA based on EZH2 (Hsa)
- Fabp7 (fatty acid binding protein 7, brain): marker via orthology, IEA based on FABP7 (Hsa)
- Flt3l (FMS-like tyrosine kinase 3 ligand): implicated via orthology, IEA based on FLT3LG (Hsa)
- Fxn (frataxin): implicated via orthology, IEA based on FXN (Hsa)
- Heatr1 (HEAT repeat containing 1): marker via orthology, IEA based on HEATR1 (Hsa)
- Hras (Hras proto-oncogene, GTPase): marker via orthology, IEA based on HRAS (Hsa)
- Idh1 (isocitrate dehydrogenase 1 (NADP+), soluble): implicated via orthology, IEA based on IDH1 (Hsa)
- Il16 (interleukin 16): marker via orthology, IEA based on Il16 (Rno)
- Kcnc2 (potassium voltage gated channel, Shaw-related subfamily, member 2): marker via orthology, IEA based on KCNC2 (Hsa)
- Kdr (kinase insert domain protein receptor): implicated via orthology, IEA based on KDR (Hsa)
- Kras (Kras proto-oncogene, GTPase): marker via orthology, IEA based on KRAS (Hsa)
- L1cam (L1 cell adhesion molecule): marker via orthology, IEA based on L1CAM (Hsa)
- Lbp (lipopolysaccharide binding protein): marker via orthology, IEA based on LBP (Hsa); IEA based on Lbp (Rno)
- Lztr1 (leucine-zipper-like transcriptional regulator, 1): implicated via orthology, IEA based on LZTR1 (Hsa)
- Map1lc3a (microtubule-associated protein 1 light chain 3 alpha): implicated via orthology, IEA based on MAP1LC3A (Hsa)
- Map2k2 (mitogen-activated protein kinase kinase 2): marker via orthology, IEA based on MAP2K2 (Hsa)
- Map2k3 (mitogen-activated protein kinase kinase 3): marker via orthology, IEA based on MAP2K3 (Hsa)
- Mdm2 (MDM2 proto-oncogene): implicated via orthology, IEA based on MDM2 (Hsa)
- Mgmt (O-6-methylguanine-DNA methyltransferase): implicated via orthology, IEA based on MGMT (Hsa)
- Mir31 (microRNA 31): marker via orthology, IEA based on MIR31 (Hsa)
- Mmp2 (matrix metallopeptidase 2): marker via orthology, IEA based on MMP2 (Hsa)
- Mmp7 (matrix metallopeptidase 7): marker via orthology, IEA based on MMP7 (Hsa)
- Mmp9 (matrix metallopeptidase 9): marker via orthology, IEA based on MMP9 (Hsa)
- Ndrg4 (N-myc downstream regulated gene 4): marker via orthology, IEA based on NDRG4 (Hsa)
- Nfkbia (nuclear factor of kappa light polypeptide gene enhancer in B cells inhibitor, alpha): implicated via orthology, IEA based on NFKBIA (Hsa)
- Nras (Nras proto-oncogene, GTPase): implicated via orthology, IEA based on NRAS (Hsa)
- Pdgfb (platelet derived growth factor subunit B): implicated via orthology, IEA based on PDGFB (Hsa)
- Pdgfrb (platelet derived growth factor receptor, beta polypeptide): implicated via orthology, IEA based on PDGFRB (Hsa)
- Pdpn (podoplanin): marker via orthology, IEA based on PDPN (Hsa)
- Pgf (placental growth factor): implicated via orthology, IEA based on PGF (Hsa)
- Pik3cb (phosphatidylinositol-4,5-bisphosphate 3-kinase catalytic subunit beta): implicated via orthology, IEA based on PIK3CB (Hsa) | marker via orthology, IEA based on PIK3CB (Hsa)
- Pik3cd (phosphatidylinositol-4,5-bisphosphate 3-kinase catalytic subunit delta): marker via orthology, IEA based on PIK3CD (Hsa)
- Pole (polymerase (DNA directed), epsilon): implicated via orthology, IEA based on POL2 (Sce)
- Ptgs1 (prostaglandin-endoperoxide synthase 1): marker via orthology, IEA based on PTGS1 (Hsa); IEA based on Ptgs1 (Rno)
- Ptgs2 (prostaglandin-endoperoxide synthase 2): marker via orthology, IEA based on PTGS2 (Hsa); IEA based on Ptgs2 (Rno)
- Ptn (pleiotrophin): marker via orthology, IEA based on PTN (Hsa)
- Ptprb (protein tyrosine phosphatase receptor type B): marker via orthology, IEA based on PTPRB (Hsa)
- Rb1 (RB transcriptional corepressor 1): implicated via orthology, IEA based on RB1 (Hsa)
- Rpl35a (ribosomal protein L35A): marker via orthology, IEA based on RPL35A (Hsa)
- Rpl5 (ribosomal protein L5): implicated via orthology, IEA based on RPL5 (Hsa)
- Serping1 (serine (or cysteine) peptidase inhibitor, clade G, member 1): implicated via orthology, IEA based on Serping1 (Rno)
- Slc7a5 (solute carrier family 7 (cationic amino acid transporter, y+ system), member 5): marker via orthology, IEA based on SLC7A5 (Hsa)
- Stat3 (signal transducer and activator of transcription 3): marker via orthology, IEA based on STAT3 (Hsa)
- Stat5a (signal transducer and activator of transcription 5A): marker via orthology, IEA based on STAT5A (Hsa)
- Tnc (tenascin C): marker via orthology, IEA based on TNC (Hsa)
- Trp53 (transformation related protein 53): implicated, TAS PMID:19477430
- Usp22 (ubiquitin specific peptidase 22): implicated via orthology, IEA based on UBP8 (Sce)
- Usp27x (ubiquitin specific peptidase 27, X chromosome): implicated via orthology, IEA based on UBP8 (Sce)
- Usp3 (ubiquitin specific peptidase 3): implicated via orthology, IEA based on UBP8 (Sce)
- Usp51 (ubiquitin specific protease 51): implicated via orthology, IEA based on UBP8 (Sce)
- Xrcc1 (X-ray repair complementing 1): implicated via orthology, IEA based on XRCC1 (Hsa)

Further genes annotated to more specific terms (5):
- Eef2 (eukaryotic translation elongation factor 2)
- Lrrc32 (leucine rich repeat containing 32)
- Mir139 (microRNA 139)
- Ncam1 (neural cell adhesion molecule 1)
- Sufu (SUFU negative regulator of hedgehog signaling)
